# SOX17 (SRY-box transcription factor 17)

Organism: Homo sapiens
Source: ChEA3 tissue library, muscle
Content: genes co-expressed with the factor in samples of this tissue

Co-expressed genes (300):
LYPD1, HHIP, GPR4, RP11-53M11.5, PLEK2, ADORA2B, CACNG7, MYCT1, CD200, EDN1, RAC2, PTCRA, CDH6, TFAP2D, WNK4, ARHGDIB, VIPR1, HCG4, GPR150, ZC3H12A, FURIN, DAW1, C1QTNF1, SPHK1, ALDH1A3,
FLI1, ADGRL4, HYI, RIPK2, ICAM1, SVIP, IL1A, FRMD4A, PAPSS2, RGS4, FXYD5, ANXA10, IL37, IL1B, MMP14, BHLHA15, CXCL1, KCTD8, PTBP1P, PRSS3, C11orf91, LIF, COL13A1, CXCL3, CACNG8,
GNG11, GJA1, B4GALT1, NCEH1, KRT8P42, ADAM15, RHOJ, TFPI2, PAPPA, NOL6, AMTN, STXBP2, ITGA2, BMP6, WDR1, CNTNAP3P2, TLR4, SH3RF1, MMP1, MGARP, TXNDC5, MARCHF4, SNAI1, PHLDA2, ECE1,
CSF3, SEL1L3, CDA, FOXC2, SACK1G, PTGIR, PCDH10, ZNF185, GCKR, SERPINE1, IER3, SEC14L2, THAP12P8, ENC1, CYP2S1, FKBP1A, AFAP1, SHB, CCN2, BCL3, SGK1, PTGS2, ZNF175, PEAR1, CDCP1,
TXNDC11, SPRED3, PTGS1, RP3-341D10.1, TICAM1, ARAP3, ADORA2A, TOR4A, SLAMF9, OSCAR, CLMB, TMEM44, FSCB, RPL23AP93, DIRAS3, KIAA1549L, IL33, GFUS, MOV10L1, TOX2, AADACP1, USB1, TMIGD3, CKAP4, CXCL6,
SPOCD1, ASPHD1, ASL, DRP2, PRR15, OCIAD2, BMAL2, ATP13A3, SRGN, VASP, RALA, CCL26, INSYN2B, FOSL1, CTSLP1, CST1, ENG, TSPO, TRAF3, NACC1, NCLN, HAS3, CCIN, ESM1, NMNAT2,
EXT2, BDNF, RP11-95M15.2, ULBP2, CLDN14, STATH, CIB1, PLAUR, CANT1, AADAC, CXCL2, RHOG, KLF16, SRPX, NPAS2, GPRC5A, PROCR, SPATS2, ITGB3, IL6, BMPER, LPXN, SIPA1L3, CCL2, FBXL21P,
ABTB3, WBP1LP2, RHBDF2, SIGIRR, HSPG2, LRRC15, APCDD1L, CSF2, ACOT7, RELB, YES1, L3MBTL3, MAP1S, SH3BGRL3, LPCAT1, IL11, CLCF1, MOGS, SERPIND1, ASB1, TPBG, NACC2, FAM43A, IFNWP19, RGS10,
ECSCR, COTL1, SRM, MACIR, TMEM82, HIC1, GJA4, MSN, BDKRB1, ARPC1B, GPAT2, IMPDH1, FAM163A, ELOVL1, SMAGP, PVR, TMEM256-PLSCR3, FAM27B, GPRC5D, KLF2, UAP1, TMEM184B, SLC25A22, LRRC59, RNF145,
RAB3B, ADGRF4, PI3, CNTNAP3, CST4, GABBR2, ITPRIP, CHSY1, AP1B1, CNTNAP1, ZG16B, RP11-27I1.6, MMP10, FGF16, EVA1C, ST3GAL1, FJX1, PTPRJ, FBXO39, BAIAP2L2, CYBA, TCIM, MIER2, VOPP1, TNFAIP3,
SPSB1, GSTO1, MAP3K11, PLK3, SLC35C1, CCDC179, PSMD2, NIPA1, PTPRF, CEBPD, RP11-229P13.27, IFNA1, SPRYD3, SOST, GNA11, KRT7, B4GALT5, RPS23P3, PDZK1IP1, TAFA3, B4GALNT1, NPDC1, WSB2, CTU2, TNFRSF10D,
ZNF560, SELENOT, ISY1-RAB43, DHRS3, RASSF1, CAPN1, PITRM1, GATA2, ADAMTS12, MYADM, AP2A1, LIPG, SCARF2, RP13-685P2.7, GFPT2, RP11-456N14.6, RP11-187C18.3, RAB32, POU2F2, YRDC, LYL1, TRPV4, PRR7, YIF1A, PRR5L
